Phenotype: abnormal urine sodium level
Species: Rattus norvegicus
Database: Rat Genome Database, Mammalian Phenotype annotations
Description: any change in the amount of sodium in the urine
Identifier: MP:0006274
Synonyms: abnormal kidney sodium excretion; abnormal renal sodium excretion
Parent terms: is a abnormal urine homeostasis; is a abnormal sodium level
Child terms with annotated genes: increased urine sodium level (1); decreased urine sodium level (1)

Genes whose perturbation gives this phenotype (1):
- Bmal1 (basic helix-loop-helix ARNT like 1): PMID:32306766

Further genes annotated to more specific terms (2):
- Alms1 (ALMS1, centrosome and basal body associated protein)
- Clcn6 (Cl-/H+ antiporter 6)
